Relations of Homo sapiens CHD2 in curated interaction databases, through Pathway Commons

CHD2 interacts with ADARB2 (HPRD) [PMID 17000644]; ALDH18A1 (HPRD) [PMID 17000644]; ARID5B (HPRD) [PMID 17000644]; BCKDK (HPRD) [PMID 17000644]; BCR (BioGRID) [PMID 36736316]; BEND7 (IntAct/BioGRID) [PMID 25416956]; BRD4 (BioGRID) [PMID 30554943, 32416067]; C9orf72 (IntAct) [PMID 29950492]; CENPV (HPRD) [PMID 17000644]; CGAS (BioGRID) [PMID 30471916]; CIT (BioGRID) [PMID 31586073]; CTR9 (BioGRID) [PMID 26344197]; DDX23 (BioGRID) [PMID 34079125]; EED (BioGRID) [PMID 24457600]; ELOA2 (IntAct/BioGRID) [PMID 32296183]; ESR1 (IntAct/BioGRID) [PMID 31527615]; ESR2 (BioGRID) [PMID 29509190]; EZH2 (BioGRID) [PMID 27634302]; FAM120C (HPRD) [PMID 17000644]; FLNA (IntAct/BioGRID) [PMID 30021884]; FMR1 (IntAct) [PMID 31413325]; H2AC4 (BioGRID) [PMID 27248496]; H2AC8 (BioGRID) [PMID 27248496]; H2BC12L (IntAct/BioGRID) [PMID 30021884]; H3-3A (BioGRID) [PMID 36089195].
CHD2 interacts with H3-3B (BioGRID) [PMID 36089195]; H4C1 (BioGRID) [PMID 30804502]; H4C11 (BioGRID) [PMID 30804502]; H4C12 (BioGRID) [PMID 30804502]; H4C13 (BioGRID) [PMID 30804502]; H4C14 (BioGRID) [PMID 30804502]; H4C15 (BioGRID) [PMID 30804502]; H4C16 (BioGRID) [PMID 30804502]; H4C2 (BioGRID) [PMID 30804502]; H4C3 (BioGRID) [PMID 30804502]; H4C4 (BioGRID) [PMID 30804502]; H4C5 (BioGRID) [PMID 30804502]; H4C6 (BioGRID) [PMID 30804502]; H4C8 (BioGRID) [PMID 30804502]; H4C9 (BioGRID) [PMID 30804502]; HDLBP (BioGRID) [PMID 36244648]; HNRNPH1 (BioGRID) [PMID 26760575]; HNRNPL (BioGRID) [PMID 28611215]; INO80B (HPRD) [PMID 17000644]; KIF20A (BioGRID) [PMID 31586073]; KMT5C (IntAct/BioGRID) [PMID 24981860]; LARP7 (BioGRID) [PMID 29845934]; LATS1 (BioGRID) [PMID 35941108]; LEO1 (BioGRID) [PMID 26344197]; LNX1 (BioGRID) [PMID 29121065].
CHD2 interacts with MEOX2 (BioGRID) [PMID 32296183]; MID2 (IntAct/BioGRID) [PMID 25416956]; MYC (BioGRID) [PMID 29467282]; MYCN (BioGRID) [PMID 35013218]; NKX2-1 (BioGRID) [PMID 28192407]; NR2C2 (BioGRID) [PMID 30463901]; NR3C1 (BioGRID) [PMID 31182584]; OGT (HPRD) [PMID 17000644]; PAF1 (BioGRID) [PMID 26344197]; PARK7 (IntAct) [PMID 20127688]; PARP12 (HPRD) [PMID 17000644]; PHB1 (IntAct) [PMID 20195357]; PLEKHA4 (BioGRID) [PMID 31091453]; POLR1G (BioGRID) [PMID 34079125]; PPP1R10 (HPRD) [PMID 17000644]; RAF1 (BioGRID) [PMID 36244648]; RBAK (HPRD) [PMID 17000644]; RNF123 (BioGRID) [PMID 29676528]; RNF4 (BioGRID) [PMID 29180619]; RREB1 (HPRD) [PMID 17000644]; RSBN1 (HPRD) [PMID 17000644]; SHLD2 (BioGRID) [PMID 30154076]; SIRT7 (BioGRID) [PMID 22586326]; SMC1A (IntAct/BioGRID) [PMID 30021884]; SPTBN1 (HPRD) [PMID 17000644].
CHD2 interacts with SRPK2 (IntAct/BioGRID) [PMID 23602568]; SSRP1 (BioGRID) [PMID 35271311]; SUMO1 (IntAct/HPRD) [PMID 17000644]; SUZ12 (BioGRID) [PMID 27634302]; TAF1 (BIND) [PMID 12808131]; TAF9 (BioGRID) [PMID 26344197]; TARDBP (IntAct) [PMID 29153328]; TEKT1 (IntAct/BioGRID) [PMID 25416956]; THAP1 (IntAct/BioGRID) [PMID 25416956]; TLR6 (HPRD) [PMID 17000644]; TRIM41 (IntAct/BioGRID) [PMID 21516116, 25416956]; TRIM54 (IntAct/BioGRID) [PMID 32296183]; TRIM67 (BioGRID) [PMID 36215168]; TULP3 (IntAct/BioGRID) [PMID 23414517]; UHRF2 (BioGRID) [PMID 27114453]; WDR33 (HPRD) [PMID 17000644]; ZMYND11 (HPRD) [PMID 17000644]; ZNF174 (HPRD) [PMID 17000644]; ZNF317 (HPRD) [PMID 17000644]; ZNF398 (IntAct/BioGRID) [PMID 32296183]; ZNF592 (HPRD) [PMID 17000644]; ZNF687 (HPRD) [PMID 17000644]; ZNF768 (HPRD) [PMID 17000644]; ZRANB1 (BioGRID) [PMID 35944360]; ZSCAN12 (HPRD) [PMID 17000644].